Transcription factor: ZNF500 (zinc finger protein 500)
Species: Homo sapiens
Database: ChEA3 tissue library, breast
Content: genes co-expressed with the factor in samples of this tissue

Co-expressed genes (300):
GTF2IRD2, PPP5D1P, ANKS3, LYRM7, RPLP0P2, C2orf81, RP11-111M22.2, TMEM120B, C2orf92, DNAAF1, ORAI2, PGPEP1, CATSPER2, WDR31, DNAL1, CHST12, RPS6KA5, YIPF4, CACNB4, UBOX5, RAD51D, ZNF665, SCAND2P, ZNF793, SLC4A5,
PCDHA4, CA5A, INMT, GYG2P1, PLCXD1, HNRNPA1P54, TCF23, CYP3A5, EFCAB12, ZNF154, TMEM192, TFAP4, WTIP, CCDC30, SFXN5, KLRD1, SLFN12L, DNAAF4, SAG, ZNF891, NUGGC, SCN3B, MCF2L2, CDKL5, DNASE1,
USHBP1, HEMK1, MTRFR, INTU, ZNF506, CYB5R5, AP4S1, NOX5, OLA1P3, C5AR2, AP3B2, TCAF2, PATE4, ASB3, KIR3DX1, ZNF850, VENTX, MORN3, CRYBB2P1, GABPB2, CDH8, MTO1, ZNF333, ACOT11, CFAP92,
NANOG, LASP1NB, CATSPERG, TOGARAM2, TEN1-CDK3, PSPN, SLC7A14, ZNF562, C3orf62, GALR1, RASEF, GSG1, C4orf36, ZNF471, ZNF785, SLC25A16, GNRHR2, FAM228B, ZNF774, HINFP, EFCAB11, GATAD1, SLC35E3, SPEF2, ASTN2,
PNLIPRP1, ACSF3, ICA1L, ZKSCAN3, SPINK9, TCTN1, ZNF554, LINC02898, PKD1L2, CROCCP3, MYLK3, AC156455.2, ATP6AP1L, CSPG4P12, KCTD19, PCBD2, MRPL42, LCTL, AF111168.1, KCNA7, ZNF26, MORN1, RP5-1000K24.2, CCDC144A, CHRNA7,
CCT6B, OPA3, ZNF549, ABCB9, CFAP69, SCART1, ZNF765, AGBL1, DACT3, RP11-10O17.1, CCDC122, OR7E94P, EYS, ODF2L, RP11-455G16.1, ADAMTSL3, AP5Z1, ADGRE2, WDR13, ZNF396, KCNAB3, L2HGDH, DAPK2, ABHD12B, APBA3,
TVP23C, SULT1B1, ZNF383, DDX25, ADGRD2, ZNF445, DPY19L2P2, AC009060.1, SLC27A1, ZNF829, SPATA33, PGM5P2, RILPL1, AL023806.1, KIF6, CCDC125, ZNF605, AL023875.1, HYKK, AC007040.11, SMIM31, PRKN, PCDHB1, MAPKAPK5, SLC26A8,
TMEM231, GSTO2, RP11-74M13.4, KCNMB1, PROSER3, RPL32P3, ZNF766, CNR2, CHST6, SLC6A20, TEX35, TRMT9B, DRAXIN, ORC4, ZDHHC24, NOPCHAP1, COL28A1, SERTAD4BP, POLR1HASP, PAAF1, ATP10B, ONECUT3, SCAI, PDZD7, ATP9B,
GTF2IP7, FEM1A, EP400P1, ZNF414, RILPL2, ATXN3, AC005086.3, FBXL18, RP11-460E7.8, MIPOL1, MPV17L, TMEM212, RPAP2, ZNF70, SCLY, ZNF674, AC008132.13, FAAP24, ALG14, PEAK1, SLC3A1, E2F3P2, UGT2A1, ZSWIM1, RP11-169L17.3,
IBA57, LPO, NOS1, TMEM266, TSLIG3C, DNM1P47, ST3GAL2, ZNF611, IZUMO1, TCEANC2, AC092933.4, ZNF8, GEMIN6, C15orf40, HTN1, ABCC9, ZNF385C, CTB-159G17.4, SLC24A4, ZNF419, MPLKIP, ZSCAN30, MRPS5, KPNA5, FGF13,
CFLAR, C19orf25, FBXO44, SLC28A2, CROCCP2, BORCS8, TRIM56, C4BPB, CCDC180, TMEM236, CCDC142, AL136097.1, ZNF566, CERS5, REXO1L1P, RP1-296G17.3, NMNAT1, WDPCP, DNAI4, RP11-153M7.3, RP11-307A17.2, ABRAXAS1, ADGRE4P, ZNF493, TMEM130,
ACBD7, FN3K, DHODH, ZNF283, IFT38, RSPH3, NPHP3, LINC02210, DMAC2L, RP11-44F14.1, RAD9B, ZNF556, MSH5, ADCY2, HERC2P8, EPPIN, ZNF546, ADAM32, TLCD2, FRRS1L, FBXO15, CFAP221, VPS53, SEC14L6, HIF3A
